# PMC7819868 F1

Organism: Homo sapiens
Source: Enrichr library PFOCR Pathways 2023
Set type: genes read from a pathway figure of a published paper
Resource: https://pfocr.wikipathways.org/

Genes (10):
- CDX2 (caudal type homeobox 2)
- EGFR (epidermal growth factor receptor)
- ADAM17 (ADAM metallopeptidase domain 17)
- SP1 (Sp1 transcription factor)
- CDK6 (cyclin dependent kinase 6)
- CDK4 (cyclin dependent kinase 4)
- TGFA (transforming growth factor alpha)
- GSK3B (glycogen synthase kinase 3 beta)
- GPR37 (G protein-coupled receptor 37)
- REG4 (regenerating family member 4)

Study: PMC7819868
